Organism: Arabidopsis thaliana
Source: Gene Ontology annotations
Aspect: molecular function
Evidence codes: IDA direct assay; IEA electronic annotation

Genes annotated directly (2):
- AAO3: enables, IEA
- AO4: enables, IDA PMID:19297586; IEA

Further genes annotated to more specific terms (4):
AT1G14120, AAO2, AT1G14130, AO1

GO term: aryl-aldehyde oxidase activity
Catalysis of the reaction: an aromatic aldehyde + O2 + H2O = an aromatic carboxylate + H2O2 + H+.
Identifier: GO:0018488
Parent terms: is a aldehyde oxidase activity
Child terms with annotated genes: abscisic aldehyde oxidase activity (1); indole-3-acetaldehyde oxidase activity (6)
